tctn-b9d complex
Homo sapiens, Harmonizome dataset GO Cellular Component Annotations 2015

A protein complex that is located at the ciliary transition zone and consists of tectonic proteins, B9 domain-containing proteins and other proteins. Acts as a barrier that prevents diffusion of transmembrane proteins between the cilia and plasma membranes. In mouse, members of the complex include TCTN1, TCTN2, B9D1, MKS1, CC2D2A and other proteins. (Gene Ontology, GO_0036038)

Link: http://amigo.geneontology.org/amigo/term/GO:0036038
Set type: cellular component

Genes (13):
TCTN1, TMEM231, TMEM216, B9D1, TMEM17, KCTD10, AHI1, B9D2, CEP290, CC2D2A, TMEM67, TCTN2, MKS1
